mitochondrial complex III deficiency
Xenopus tropicalis, Alliance of Genome Resources disease annotations

A mitochondrial metabolism disease characterized by impaired function of one or more of the proteins making up the mitochondrial respiratory chain complex III.

Identifier: DOID:0111139
Parent terms: is a mitochondrial metabolism disease
Child terms with annotated genes: mitochondrial complex III deficiency nuclear type 2 (1); mitochondrial complex III deficiency nuclear type 1 (1); mitochondrial complex III deficiency nuclear type 4 (1); mitochondrial complex III deficiency nuclear type 5 (1); mitochondrial complex III deficiency nuclear type 6 (1); mitochondrial complex III deficiency nuclear type 7 (1); mitochondrial complex III deficiency nuclear type 8 (1); mitochondrial complex III deficiency nuclear type 9 (1)
Evidence codes: IEA electronic annotation

Associated genes (4):
- lyrm7 (LYR motif containing 7): implicated via orthology, IEA based on MZM1 (Sce)
- trmt5 (tRNA methyltransferase 5): implicated via orthology, IEA based on TRM5 (Sce)
- uqcrfs1 (ubiquinol-cytochrome c reductase, Rieske iron-sulfur polypeptide 1): implicated via orthology, IEA based on UQCRFS1 (Hsa)
- uqcrh (ubiquinol-cytochrome c reductase hinge protein): implicated via orthology, IEA based on UQCRH (Hsa)

Further genes annotated to more specific terms (7):
- cyc1 (cytochrome c-1)
- uqcc3 (ubiquinol-cytochrome c reductase complex assembly factor 3)
- uqcrq (ubiquinol-cytochrome c reductase complex III subunit VII)
- uqcc2 (ubiquinol-cytochrome c reductase complex assembly factor 2)
- ttc19 (tetratricopeptide repeat domain 19)
- uqcrc2 (ubiquinol-cytochrome c reductase core protein 2)
- bcs1l (BCS1 homolog, ubiquinol-cytochrome c reductase complex chaperone)
